non-motile cilium
Bos taurus, Gene Ontology annotations

A cilium which may have a variable array of axonemal microtubules but does not contain molecular motors.

Identifier: GO:0097730
Synonyms: immotile cilium; nonmotile cilium
Parent terms: is a cilium
Child terms with annotated genes: 9+0 non-motile cilium (105); 9+2 non-motile cilium (9); non-motile cilium membrane (8)
Aspect: cellular component
Evidence codes: IBA biological aspect of ancestor; IEA electronic annotation

Genes annotated directly: located in, IEA (21):
ANO2, BBS4, CEP89, CFAP69, DRD2, DRD5, ERICH3, GALR3, GLI2, GLI3, GLIS2, GPR83, IFT140, MCHR1, NPHP4, RPGRIP1, SEPTIN7, SEPTIN9, SSTR3, SUFU, TUBG1

Genes annotated directly: is active in, IBA (4):
ARL13A, HYLS1, IFT20, IFT88

Further genes annotated to more specific terms (109):
- ABCA4 (ATP binding cassette subfamily A member 4)
- ANK3 (ankyrin 3)
- ARL13B (ADP ribosylation factor like GTPase 13B)
- ARL3 (ADP ribosylation factor like GTPase 3)
- ARR3 (arrestin 3)
- ATP1A4 (ATPase Na+/K+ transporting subunit alpha 4)
- ATP8A2 (ATPase, aminophospholipid transporter, class I, type 8A, member 2)
- CDC14A (cell division cycle 14A)
- CDC50A (cell division cycle 50 P4-ATPase accessory subunit A)
- CDHR1 (cadherin related family member 1)
- CEP250 (centrosomal protein 250)
- CEP290 (centrosomal protein 290)
- CERKL (ceramide kinase like)
- CETN2 (centrin 2)
- CETN3 (centrin 3)
- CFAP410 (cilia and flagella associated protein 410)
- CIB2 (calcium and integrin binding family member 2)
- CNGA1 (cyclic nucleotide gated channel subunit alpha 1)
- CNGA2 (cyclic nucleotide gated channel subunit alpha 2)
- CNGA3 (cyclic nucleotide gated channel subunit alpha 3)
- CNGA4 (cyclic nucleotide gated channel subunit alpha 4)
- CNGB1 (cyclic nucleotide gated channel subunit beta 1)
- CNGB3 (cyclic nucleotide gated channel subunit beta 3)
- CRB1 (crumbs cell polarity complex component 1)
- DCDC2 (doublecortin domain containing 2)
- DYNLL2 (dynein light chain LC8-type 2)
- E1BDL0
- ELMOD3 (ELMO domain containing 3)
- FAM161A (FAM161 centrosomal protein A)
- GNA11 (G protein subunit alpha 11)
- GNAT1 (G protein subunit alpha transducin 1)
- GNAT2 (G protein subunit alpha transducin 2)
- GNAT3 (G protein subunit alpha transducin 3)
- GNB1 (G protein subunit beta 1)
- GNGT1 (G protein subunit gamma transducin 1)
- GPR161 (G protein-coupled receptor 161)
- GRK1 (G protein-coupled receptor kinase 1)
- GRK2 (G protein-coupled receptor kinase 2)
- GRK7 (G protein-coupled receptor kinase 7)
- GRXCR1 (glutaredoxin and cysteine rich domain containing 1)
- GUCA1A (guanylate cyclase activator 1A)
- GUCA1B (guanylate cyclase activator 1B)
- GUCY2D (guanylate cyclase 2D, retinal)
- GUCY2F (guanylate cyclase 2F, retinal)
- HNF1A (HNF1 homeobox A)
- IFT52 (intraflagellar transport 52)
- IFT57 (intraflagellar transport 57)
- IFT80 (intraflagellar transport 80)
- IFTAP (intraflagellar transport associated protein)
- IMPG1 (interphotoreceptor matrix proteoglycan 1)
- IQCB1 (IQ motif containing B1)
- KIFAP3 (kinesin associated protein 3)
- LCA5 (lebercilin LCA5)
- LOC518612 (protocadherin beta-8)
- LYAR (Ly1 antibody reactive)
- MAGI2 (membrane associated guanylate kinase, WW and PDZ domain containing 2)
- MAP1A (microtubule associated protein 1A)
- MAP1B (microtubule associated protein 1B)
- MC4R (melanocortin 4 receptor)
- MKKS (MKKS centrosomal shuttling protein)
- MYO3B (myosin IIIB)
- MYO7A (myosin VIIA)
- MYRIP (myosin VIIA and Rab interacting protein)
- NPFFR1 (neuropeptide FF receptor 1)
- OCRL (OCRL inositol polyphosphate-5-phosphatase)
- OPN1LW (opsin 1, long wave sensitive)
- OPN1SW (opsin 1, short wave sensitive)
- PCARE (photoreceptor cilium actin regulator)
- PCDH15 (protocadherin related 15)
- PDC (phosducin)
- PDE6A (phosphodiesterase 6A)
- PDE6B (phosphodiesterase 6B)
- PDE6C (phosphodiesterase 6C)
- PDE6D (phosphodiesterase 6D)
- PDE6G (phosphodiesterase 6G)
- PDE6H (phosphodiesterase 6H)
- PEX6 (peroxisomal biogenesis factor 6)
- PKHD1 (PKHD1 ciliary IPT domain containing fibrocystin/polyductin)
- PRCD (photoreceptor disc component)
- PRKCA (protein kinase C alpha)
- PROM1 (prominin 1)
- PRPH2 (peripherin 2)
- PTCH1 (patched 1)
- RAC1 (Rac family small GTPase 1)
- RCVRN (recoverin)
- RD3 (RD3 regulator of GUCY2D)
- RDH14 (retinol dehydrogenase 14)
- RDH8 (retinol dehydrogenase 8)
- RGS9 (regulator of G protein signaling 9)
- RGS9BP (regulator of G protein signaling 9 binding protein)
- RHO (rhodopsin)
- RP1 (RP1 axonemal microtubule associated)
- RP1L1 (RP1 like 1)
- RPGR (retinitis pigmentosa GTPase regulator)
- RSPH9 (radial spoke head component 9)
- SAG (S-antigen visual arrestin)
- SLC24A4 (solute carrier family 24 member 4)
- SMO (smoothened, frizzled class receptor)
- STRC (stereocilin)
- STX3 (syntaxin 3)
- TBCC (tubulin folding cofactor C)
- TOPORS (TOP1 binding arginine/serine rich protein, E3 ubiquitin ligase)
- TSGA10IP (testis specific 10 interacting protein)
- TTLL4 (tubulin tyrosine ligase like 4)
- TULP3 (TUB like protein 3)
- USH1G (USH1 protein network component sans)
- USH2A (usherin)
- VCAN (versican)
- WDR19 (WD repeat domain 19)
